microRNA set: NOB1
Species: Homo sapiens
Database: miEAA, NPInter mature

microRNAs (2):
- hsa-miR-93-3p
- hsa-miR-16-1-3p
